Set: regulation of hydrolase activity (GO:0051336)
Species: Caenorhabditis elegans
Database: WormEnrichr library Coexpression Predicted GO Biological Process 2018
Set type: genes predicted for the term from their co-expression with genes already linked to it

Genes (162):
cbp-1 csk-1 pqn-80 frm-3 tol-1 spc-1 elks-1 B0198.3 cdh-4 mrck-1 dlg-1 apa-2 vab-1 prp-8 bug-1 jnk-1 coh-1 ceh-44 unc-33 daf-3 crb-1 gck-4 rin-1 unc-103 unc-53
afd-1 mel-11 unc-70 sax-2 ptp-3 lrp-2 lin-59 gcy-22 ldb-1 efn-4 osm-3 tub-2 syd-1 ubr-5 apc-17 vps-50 atm-1 unc-31 let-526 egl-27 unc-40 vab-3 syg-2 daf-1 phkb-1
fmi-1 sam-10 lgl-1 wnk-1 qui-1 tftc-1 unc-73 sax-7 snx-27 grdn-1 ddr-1 shn-1 sma-1 magi-1 hmr-1 dgk-1 dyf-2 pac-1 rpm-1 acy-1 ama-1 sup-37 che-12 lin-13 mab-20
toca-1 lin-14 cnt-2 egl-30 set-16 sax-3 sel-2 unc-104 unc-16 madd-2 ogt-1 zag-1 let-711 unc-13 daf-19 unc-34 ssl-1 mapk-15 F47G4.4 tbc-8 unc-44 lad-2 syg-1 che-3 let-363
daf-2 nhl-2 snrp-200 pqe-1 cpna-5 pezo-1 F10E7.9 src-1 nurf-1 chd-3 nca-2 mgl-3 hecd-1 sma-9 unc-80 aex-3 dys-1 syd-2 egl-2 dep-1 M03C11.1 rbf-1 plc-1 ten-1 zfh-2
ceh-6 unc-10 tbc-11 zoo-1 let-765 gbb-1 rbr-2 sad-1 ebax-1 ccep-290 nsy-1 kpc-1 olrn-1 jmjd-3.1 daf-8 lrk-1 rbc-1 slo-1 unc-79 osm-1 zfp-1 egl-19 trr-1 soap-1 cdh-3
jac-1 cam-1 cfi-1 cls-3 unc-41 atg-9 unc-2 trk-1 sdc-3 unc-26 hgap-2 gcy-8
